GDF15
Homo sapiens, Harmonizome dataset Pathway Commons Protein-Protein Interactions

growth differentiation factor 15. Bone morphogenetic proteins (e.g., BMP9; MIM 605120) are members of the transforming growth factor-beta (see TGFB1; MIM 190180) superfamily and regulate tissue differentiation and maintenance. They are synthesized as precursor molecules that are processed at a dibasic cleavage site to release C-terminal domains containing a characteristic motif of 7 conserved cysteines in the mature protein.[supplied by OMIM, Oct 2009] (NCBI Entrez Gene Database, 9518)

Link: http://www.ncbi.nlm.nih.gov/gene/9518
Set type: interacting protein
Association: protein-protein associations from low-throughput or high-throughput protein-protein interaction data
Measurement: association by data aggregation

Genes (99):
ACLY, ALYREF, BAMBI, CCDC59, CDH1, CELF1, CIRBP, CNBP, COA5, DDX28, DUS3L, EPB41, FBL, FKBP1A, FUS, H1-10, H1-5, HNF4A, HNRNPAB, HNRNPD, HNRNPH1, HNRNPR, HNRNPU, HRAS, KHDRBS1,
LAMA5, LIG3, LLGL2, LSM6, LYZ, MAP3K7, MAP3K7CL, MAPK14, MDFI, METTL17, MGME1, MPG, MRPS23, MSH2, MSH3, NOL7, NRAS, NUCLEOLIN, PABPN1, PARP1, PATL1, POLDIP3, PRKDC, PTRH1, RBM14,
RBM4, RBMX, RPA1, RPA2, RPA3, RPL17, RPL19, RPL22, RPL23, RPL23A, RPL24, RPL27A, RPL31, RPL35, RPL38, RPS10, RPS11, RPS13, RPS14, RPS15A, RPS23, RPS24, RPS26, RPS3, RPS3A,
RPS4X, RPS6, RPS7, RPS8, RPS9, RPUSD3, RRAS, RTCA, SMAD1, SMAD2, SMAD3, SMAD9, SRP14, SRP9, SSB, SSBP1, SUB1, SYNCRIP, TFAM, TOP3A, UBC, XRCC1, XRCC5, XRCC6
